# protein kinase B binding

Organism: Homo sapiens
Source: Harmonizome dataset GO Molecular Function Annotations 2025
Set type: molecular function
Association: gene-molecular function associations from curated gene annotations
Measurement: association by literature curation

Interacting selectively and non-covalently with protein kinase B, an intracellular kinase that is important in regulating glucose metabolism. (Gene Ontology, GO_0043422)

Genes (8):
- CCDC88A (coiled-coil and HOOK domain protein 88A)
- RARA (retinoic acid receptor alpha)
- PINK1 (PTEN induced kinase 1)
- BCL10 (BCL10 immune signaling adaptor)
- ANKRD2 (ankyrin repeat domain 2)
- APPL1 (adaptor protein, phosphotyrosine interacting with PH domain and leucine zipper 1)
- PDE3B (phosphodiesterase 3B)
- TRAF6 (TNF receptor associated factor 6)

Link: http://amigo.geneontology.org/amigo/term/GO:0043422
